positive regulation of cytoplasmic stress granule assembly
Macaca mulatta, Gene Ontology annotations

Any process that starts or increases the rate, frequency or extent of cytoplasmic stress granule assembly, the aggregation, arrangement and bonding together of proteins and RNA molecules to form a cytoplasmic stress granule.

Identifier: GO:0062029
Parent terms: is a regulation of cytoplasmic stress granule assembly; is a positive regulation of organelle assembly
Regulates: positively regulates cytoplasmic stress granule assembly
Aspect: biological process
Evidence codes: IEA electronic annotation

Genes annotated directly (2):
- CAPRIN1 (cell cycle associated protein 1): involved in, IEA
- UBAP2L (ubiquitin associated protein 2 like): involved in, IEA
